PMC1609340__F1
Homo sapiens, Harmonizome dataset PFOCR Pathway Figure Associations 2023

Outline of the TLR signalling pathway (Pathway Figure Optical Character Recognition, )

Study: PMC1609340
Link: https://pfocr.wikipathways.org/figures/PMC1609340__F1.html
Set type: pathway

Genes (14):
TNF, TIRAP, MYD88, TLR3, TLR4, TANK, TAB2, IRAK4, TBK1, IRF7, TLR2, IRF3, TLR9, IRAK1
